# pulmonary vein morphogenesis

Organism: Macaca mulatta
Source: Gene Ontology annotations
Aspect: biological process
Evidence codes: IEA electronic annotation

The process in which the anatomical structure of the pulmonary venous blood vessels are generated and organized. Pulmonary veins are blood vessels that transport blood from the lungs to the heart.

Genes annotated directly (1):
- TBX20 (T-box transcription factor 20): involved in, IEA

Identifier: GO:0060577
Parent terms: is a venous blood vessel morphogenesis
